Organism: Mus musculus (genes given as human orthologs)
Source: Harmonizome dataset MPO Gene-Phenotype Associations
Set type: phenotype
Association: gene-phenotype associations from phenotyping studies of knockout mice
Measurement: association by various assays depending on phenotype

Genes (26):
CD44, CYTL1, ZAP70, LGALS9B, FPR2, DUSP1, TLR4, PECAM1, IL27RA, FCGR2B, MIR140, SOCS3, FFAR2, IFNGR1, C1QTNF3, SOD3, ASH1L, TNFSF10, PGLYRP1, PPARG, CD274, CD200, SELP, IGHM, IL1R1,
IL6ST

Gene set: increased susceptibility to induced arthritis
more likely to be stricken with changes in the synovial membranes and thickening of articular structures, widespread degeneration of the collagen fibers in connective tissues, and by atrophy and rarefaction of bony structures that are induced by inflammatory responses caused by chemical or mechanical agents (Mammalian Phenotype Ontology, MP_0003724)
Link: http://www.informatics.jax.org/searches/Phat.cgi?id=MP:0003724
